Charcot-Marie-Tooth disease axonal type 2L
Danio rerio, Alliance of Genome Resources disease annotations

A Charcot-Marie-Tooth disease type 2 that has material basis in mutation in the HSPB8 gene.

Identifier: DOID:0110174
Synonyms: autosomal dominant Charcot-Marie-Tooth disease type 2L; axonal Charcot-Marie-Tooth disease, autosomal dominant, type 2L; axonal Charcot-Marie-Tooth neuropathy, type 2L; Charcot-Marie-Tooth disease, type 2L; CMT2L
Parent terms: is a Charcot-Marie-Tooth disease type 2; is a autosomal dominant disease
Evidence codes: IEA electronic annotation

Associated genes (5):
- cryabb (crystallin, alpha B, b): implicated via orthology, IEA based on Hsp67Bc (Dme)
- cryaa (crystallin, alpha A): implicated via orthology, IEA based on Hsp67Bc (Dme)
- hspb8 (heat shock protein family B (small) member 8): implicated via orthology, IEA based on HSPB8 (Hsa)
- cryaba (crystallin, alpha B, a): implicated via orthology, IEA based on Hsp67Bc (Dme)
- hspb2 (heat shock protein family B (small) member 2): implicated via orthology, IEA based on Hsp67Bc (Dme)
